GO term: potassium ion homeostasis
Species: Macaca mulatta
Database: Gene Ontology annotations
Description: Any process involved in the maintenance of an internal steady state of potassium ions within an organism or cell.
Identifier: GO:0055075
Parent terms: is a monoatomic cation homeostasis; is a inorganic ion homeostasis
Child terms with annotated genes: intracellular potassium ion homeostasis (14)
Aspect: biological process
Evidence codes: IEA electronic annotation

Genes annotated directly: involved in, IEA (4):
WNK1 CYP11B2 KCNH2 KCNQ1

Further genes annotated to more specific terms (14):
- ATP12A (ATPase H+/K+ transporting non-gastric alpha2 subunit)
- ATP1A1 (ATPase Na+/K+ transporting subunit alpha 1)
- ATP1A3 (ATPase Na+/K+ transporting subunit alpha 3)
- ATP1A4 (ATPase Na+/K+ transporting subunit alpha 4)
- ATP1B1 (ATPase Na+/K+ transporting subunit beta 1)
- ATP1B2 (ATPase Na+/K+ transporting subunit beta 2)
- ATP1B3 (ATPase Na+/K+ transporting subunit beta 3)
- ATP4A (ATPase H+/K+ transporting subunit alpha)
- ATP4B (ATPase H+/K+ transporting subunit beta)
- KCNJ13 (potassium inwardly rectifying channel subfamily J member 13)
- KCNMA1 (potassium calcium-activated channel subfamily M alpha 1)
- KCTD7 (potassium channel tetramerization domain containing 7)
- PRKACA (protein kinase cAMP-activated catalytic subunit alpha)
- YWHAE (tyrosine 3-monooxygenase/tryptophan 5-monooxygenase activation protein epsilon)
